# abnormality of color vision

Organism: Homo sapiens
Source: Harmonizome dataset HPO Gene-Disease Associations
Set type: phenotype
Association: gene-phenotype associations by mapping disease genes to disease phenotypes
Measurement: association by data aggregation

An anomaly in the ability to discriminate between or recognize colors. (Human Phenotype Ontology, HP_0000551)

Genes (65):
ABCA4, ADAM9, AIPL1, ANOS1, BEST1, CACNA1F, CACNA2D4, CDHR1, CFAP418, CHD7, CNGA3, CNGB3, CNNM4, CRX, DUSP6, FEZF1, FGF17, FGF8, FGFR1, FLRT3, GNAT2, GUCA1A, GUCY2D, HBB, HESX1,
HS6ST1, IL17RD, IMPG1, KISS1R, MFN2, MTRFR, NR2E3, NSMF, OFD1, OPA1, OPN1LW, OPN1MW, OPN1SW, PCYT1A, PDE6C, PDE6H, PITPNM3, POC1B, POLG, PROK2, PROKR2, PROM1, PRPH2, RAB28, RAX2,
RIMS1, RLBP1, RPGR, RPGRIP1, SEMA3A, SEMA4A, SLC52A2, SLC52A3, SOX10, SPRY4, TACR3, TMEM126A, UNC119, WDR11, WFS1

Link: http://compbio.charite.de/hpoweb/showterm?id=HP:0000551
